microRNA set: adenine salvage (GO:0006168)
Species: Homo sapiens
Database: miEAA, GO Annotations indirect mature

microRNAs (5):
hsa-let-7b-5p hsa-miR-10a-5p hsa-miR-15b-5p hsa-miR-324-3p hsa-miR-484
